GO term: internode region of axon
Species: Homo sapiens
Database: Gene Ontology annotations
Description: An axon part that is located between the nodes of Ranvier and surrounded by compact myelin sheath.
Identifier: GO:0033269
Synonyms: internode
Parent terms: is a cellular anatomical structure; part of main axon
Aspect: cellular component
Evidence codes: IBA biological aspect of ancestor; IDA direct assay; IEA electronic annotation; ISS sequence or structural similarity

Genes annotated directly (4):
- PARD3 (par-3 family cell polarity regulator): located in, ISS
- TUBB4A (tubulin beta 4A class IVa): located in, IEA
- MBP (myelin basic protein): is active in, IBA
- ERMN (ermin): is active in, IBA | located in, IDA PMID:20934411; IEA
